GO term: 'de novo' GDP-L-fucose biosynthetic process
Species: Bos taurus
Database: Gene Ontology annotations
Description: The chemical reactions and pathways resulting in the formation of GDP-L-fucose from GDP-D-mannose via GDP-4-dehydro-6-deoxy-D-mannose, requiring the functions of GDP-mannose 4,6-dehydratase (EC:4.2.1.47) and GDP-L-fucose synthase (EC:1.1.1.271).
Identifier: GO:0042351
Synonyms: 'de novo' GDP-L-fucose anabolism; 'de novo' GDP-L-fucose biosynthesis; 'de novo' GDP-L-fucose formation; 'de novo' GDP-L-fucose synthesis; GDP-L-fucose biosynthesis, de novo pathway; GDP-L-fucose biosynthetic process, de novo pathway
Parent terms: is a GDP-mannose metabolic process; is a GDP-L-fucose biosynthetic process
Aspect: biological process
Evidence codes: IEA electronic annotation

Genes annotated directly (2):
- GMDS (GDP-mannose 4,6-dehydratase): involved in, IEA
- GFUS (GDP-L-fucose synthase): involved in, IEA
